microRNA set: CISD2
Species: Homo sapiens
Database: miEAA, NPInter mature

microRNAs (31):
hsa-miR-101-3p, hsa-miR-105-3p, hsa-miR-125b-2-3p, hsa-miR-1279, hsa-miR-1323, hsa-miR-145-3p, hsa-miR-1468-5p, hsa-miR-16-2-3p, hsa-miR-182-3p, hsa-miR-195-3p, hsa-miR-2116-3p, hsa-miR-216b-5p, hsa-miR-302c-3p, hsa-miR-3143, hsa-miR-3192-5p, hsa-miR-3201, hsa-miR-320a-3p, hsa-miR-320b, hsa-miR-320c, hsa-miR-320d, hsa-miR-320e, hsa-miR-340-3p, hsa-miR-4262, hsa-miR-4311, hsa-miR-455-3p,
hsa-miR-548d-3p, hsa-miR-548o-3p, hsa-miR-570-3p, hsa-miR-876-3p, hsa-miR-9-3p, hsa-miR-934
